duox2
Homo sapiens, Harmonizome dataset GeneRIF Biological Term Annotations

dual oxidase 2. The protein encoded by this gene is a glycoprotein and a member of the NADPH oxidase family. The synthesis of thyroid hormone is catalyzed by a protein complex located at the apical membrane of thyroid follicular cells. This complex contains an iodide transporter, thyroperoxidase, and a peroxide generating system that includes this encoded protein and DUOX1. This protein is known as dual oxidase because it has both a peroxidase homology domain and a gp91phox domain. [provided by RefSeq, Jul 2008] (NCBI Entrez Gene Database, 50506)

Set type: biological term
Association: gene-biological term associations from literature-supported statements describing functions of genes
Measurement: association by literature curation

Genes (10):
TLR5 APOA1 DUOXA2 STAT1 DUOX1 IFNG NOD2 NOX4 DUOX2 IL6
